cholinergic synapse
Mus musculus, Gene Ontology annotations

A synapse that uses acetylcholine as a neurotransmitter.

Identifier: GO:0098981
Parent terms: is a synapse
Aspect: cellular component
Evidence codes: EXP inferred from experiment; IBA biological aspect of ancestor; IDA direct assay; IEA electronic annotation; IEP expression pattern; IMP mutant phenotype; ISO sequence orthology

Genes annotated directly (18):
- Chrnb4 (cholinergic receptor, nicotinic, beta polypeptide 4): is active in, IDA (part of superior cervical ganglion) PMID:12079404; IDA (part of spinal cord) PMID:23811311; IMP (part of spinal cord) PMID:23811311 | located in, IEA
- Chrna9 (cholinergic receptor, nicotinic, alpha polypeptide 9): is active in, ISO; IEA | located in, IEA
- Chrm1 (cholinergic receptor, muscarinic 1, CNS): is active in, IDA (part of cerebral cortex) PMID:20335477; IDA (part of hippocampal formation) PMID:20335477
- Dlgap4 (DLG associated protein 4): is active in, IDA (part of peripheral nervous system) PMID:15024750; IEP (part of peripheral nervous system) PMID:15024750
- Chrm2 (cholinergic receptor, muscarinic 2, cardiac): is active in, EXP (part of neocortex) PMID:11880500; EXP (part of hippocampal formation) PMID:11880500; EXP (part of striatum) PMID:11880500; IMP (part of neocortex) PMID:11880500; 2 more
- Ano6 (anoctamin 6): is active in, IDA (part of spinal cord) PMID:32101737; IMP (part of spinal cord) PMID:32101737
- Gpr151 (G protein-coupled receptor 151): is active in, EXP (part of midbrain) PMID:32098843; IDA (part of midbrain) PMID:32098843; IMP (part of midbrain) PMID:32098843
- Slc10a4 (solute carrier family 10 (sodium/bile acid cotransporter family), member 4): is active in, IDA (part of brain) PMID:25176177; IEP (part of brain) PMID:25176177
- Chrna3 (cholinergic receptor, nicotinic, alpha polypeptide 3): is active in, IDA (part of superior cervical ganglion) PMID:12079404; IDA (part of superior cervical ganglion) PMID:16162937; IMP (part of superior cervical ganglion) PMID:16162937; ISO
- Brsk1 (BR serine/threonine kinase 1): is active in, ISO; IEA
- Dlgap3 (DLG associated protein 3): is active in, IDA (part of peripheral nervous system) PMID:15024750; IEP (part of peripheral nervous system) PMID:15024750
- Chrna5 (cholinergic receptor, nicotinic, alpha polypeptide 5): is active in, IDA (part of cerebral cortex) PMID:32817066; IMP (part of cerebral cortex) PMID:32817066
- Chrnb2 (cholinergic receptor nicotinic beta 2 subunit): is active in, IDA (part of superior cervical ganglion) PMID:12079404; IDA (part of spinal cord) PMID:23811311; IMP (part of spinal cord) PMID:23811311; ISO | located in, IEA
- Chrna7 (cholinergic receptor, nicotinic, alpha polypeptide 7): is active in, IDA (part of superior cervical ganglion) PMID:12079404; IBA; ISO | located in, IEA
- Chrna10 (cholinergic receptor, nicotinic, alpha polypeptide 10): is active in, ISO | located in, IEA
- Kcnb1 (potassium voltage gated channel, Shab-related subfamily, member 1): is active in, ISO; IEA
- Nefl (neurofilament, light polypeptide): is active in, IDA PMID:25232125; IMP PMID:25232125
- Slc18a3 (solute carrier family 18 (vesicular monoamine), member 3): is active in, EXP (part of forebrain) PMID:4075114; IDA (part of forebrain) PMID:4075114; ISO | located in, IEA

Genes annotated directly: is active in, ISO (4):
Pld1, Chrna4, Rph3a, Slc22a2
